# NCIH522 LUNG

Organism: Homo sapiens
Source: Enrichr library Cancer Cell Line Encyclopedia
Set type: genes highly expressed in a cancer cell line relative to other lines
Resource: https://portals.broadinstitute.org/ccle/home

Genes (188):
A1BG, ACOT13, ADAM11, ADM5, AGBL2, ALDH7A1, ARB2A, ARID5B, ARMC12, BBS12, BCORL1, BOLA3-DT, BPHL, BRPF3, BTBD9, C8orf34, CALCRL, CASC15, CCDC62, CDH7, CDKL2, CHD5, CIMAP3, CLUL1, CMTR1,
COA5, COL11A1, COL26A1, CROCC, CROCCP3, CTAG2, CTNNA3, CYP26A1, DLGAP1, DNAJC28, DRC11, DUSP19, EGFL6, EIF4E3, ELFN1, ENTREP1, EPHA5, ERBB4, FAM171B, FAM234B, FAM9C, FZD9, GBX2, GDPD1, GIP,
GJA3, GLI1, GLO1, GLRB, GPR27, GPRASP1, GRIA2, GSG1, HSPA1L, IAPP, ICA1L, ICMT-DT, INGX, KANSL3, KAT2A, KIF13A, KLF3-AS1, LGSN, LINC00052, LINC00173, LINC01549, LINC01618, LINC01816, LINC02880, LIPT1,
LOC100128139, LOC100128640, LOC100128977, LOC100131347, LOC100132735, LOC100144602, LOC100287765, LOC100505710, LOC100505930, LOC100506561, LOC100506642, LOC100506847, LOC100507043, LOC100507106, LOC400236, LOC400680, LOC401052, LOC401068, LOC51145, LOC645321, MEOX2, MGC45800, MMP11, MROCKI, MSH4,
MYCL, NACAD, NEXN-AS1, NKAIN1, NR2F1, NUDT10, ODZ3, OLFM2, OSBPL10, OTOGL, PABPC5, PARD6G, PCDH11X, PCDH11Y, PDZD4, PI15, PLEKHG1, PRICKLE1, PRL, PROCA1, PROK2, PRPH2, PTCH1, RAPGEF2, RARB,
RBM20, RHPN1-AS1, RIPPLY3, RND2, RNF187, RNF212, RNF8, RNLS, RSPH9, SALL3, SALL4, SCNN1D, SEMA3D, SEMA4C, SFMBT1, SFR1, SFRP4, SIRT5, SKIDA1, SLC25A30, SLC6A16, SLF1, SLIT2-IT1, SMO, SOSTDC1,
SOX2, SSR4P1, STK38, SYPL2, TBX1, TDRP, TEK, TET1, TMEM221, TMEM35A, TMEM94, TRIM37, TRO, TSPYL2, TUBD1, TUBG2, USP44, UTS2B, VESTAR, VPS13A, WDR75, ZC3H12B, ZDHHC15, ZFAND3, ZFP64,
ZKSCAN8, ZMYM3, ZNF2, ZNF204P, ZNF280A, ZNF391, ZNF442, ZNF514, ZNF76, ZNF781, ZSWIM2, ZXDA, ZXDB
